Transcription factor: ASH1L (ASH1 like histone lysine methyltransferase)
Species: Homo sapiens
Database: ChEA3, ARCHS4 co-expression library
Content: the 300 genes whose expression follows the factor's most closely across public RNA-seq samples

Co-expressed genes (300):
MACF1, SMG1, KMT2C, SMG1P1, VPS13D, SNRPGP13, HERC1, BLTP1, BIRC6, WDFY3, PHC3, SYNE1, HECTD4, VPS13B, AKAP11, KIAA1328, SMG1P3, DST, RPAP2, NFAT5, MYCBP2, UTRN, GOLGB1, ARHGEF12, USP34,
KMT2A, ZBTB37, VPS13C, WNK1, TAOK1, ATP9B, SFT2D2, FRK, KAT6A, UBR3, NF1, TIGD1, TMOD2, RALGAPA1, MED13L, KCNB1, MIPOL1, NSFP1, AFF4, UBR4, BPTF, SPTBN1, ANK2, LNPEP, ZC3H11A,
BOD1L1, PCNX1, RNF169, UNC80, EP300, MGA, MED13, ARID1B, PEAK1, AAK1, SYNE2, INTU, ARHGAP21, ALMS1, BDP1, APC, FSIP2, ANKRD36, BLOC1S6, BSN, REV3L, BAZ2B, ADGRA1, SZT2, DYNC1H1,
MYO9A, DGKH, DMXL1, SECISBP2L, UBR5, AKT3, NRSN1, DICER1, PCM1, SPTAN1, FAM228B, ATRNL1, LPP, ATM, HERC2, ASTN2, BMPR2, CFL1, NEDD4, SNRPB, MYO5A, SMARCA2, ATP8A1, KCNA2, GRIN2B,
B4GALNT2, CHD2, KIF1B, NIPBL, HUWE1, PSD3, ARHGAP32, PCLO, SPEN, ANKRD17, LRP1B, FRYL, CLIP1, BRWD1, FAHD1, CCDC144A, UBN2, CFLAR, RPL29, ERC1, PIK3R1, PLCB1, KMT2D, HELZ, SNRPGP15,
NR2C2, ADAM32, POGZ, ADAMTSL3, PLCG2, RAPGEF5, TNRC6B, ATG2B, PDE4DIP, TANC2, ROCK2, AKAP9, KALRN, POLR2J3, VPS13A, AP2S1, PFN1, GOLGA4, LRRC37A4P, WDPCP, CHD6, CAMSAP2, HIVEP2, MAN1A2, MTRNR2L1,
ZNF483, RGPD6, NBEA, PRRC2C, JMJD1C, RIMS1, NUFIP2, ERBIN, SULT1B1, ARHGAP5, SETX, LRBA, MICAL3, USF3, CHD9, AKAP13, MON2, CCDC144BP, RPL18, XRN1, HIPK2, RBM33, RPL8, MRTFB, SETD2,
PRELID1, PHB1, TRIP11, TAF1, BTF3, BANF1, N4BP2L2, TRIP12, LMAN2, ARHGAP35, PPP1R12B, ELK4, LSM4, MPV17L, TRPM7, LONRF2, DDX6, ATP9A, PCNT, MAP2, AHNAK, CASP8, NKTR, SHPRH, DOCK9,
KCNMA1, SPG11, GUCY1A2, ZNF37A, ZNF37BP, CLASP1, NSD1, DDHD1, GNG5, LMTK2, GATAD2B, CLASP2, OAZ1, FRY, SV2B, POLR2E, AGO3, KANSL1, ODF2L, ADAM22, ZNF354B, ARHGEF9, DDX17, MBD5, PGAM1,
REPS2, ANKRD36B, CLIC1, TPR, HECTD1, MDM4, FAM86GP, MAP1A, MRPL12, ZNF704, CLN5, RANBP2, FAT3, USP24, TET2, PRMT1, IDS, PREPL, RPS5, RAN, ST8SIA3, CREBBP, TRIO, FUT9, TULP4,
MYDGF, EEF2KMT, HSD17B10, SNX13, RPS15, EDF1, ATXN1, CCDC125, MTRNR2L6, COX8A, YLPM1, PSMD8, DOCK3, NME2, STXBP5L, COPE, GPATCH2L, SCN8A, HELB, SCN2A, PPP4C, AHCY, SNRPD2, ARF5, PRDM2,
MTRNR2L8, ASXL2, AFF1, COX6B1, DOP1A, ZNF280D, SETD5, EIF5A, NOTCH2NLA, FAU, SLK, SERF2, SLMAP, PPP1CA, ANK3, SNRPC, RGPD8, ZMAT1, ZNF562, DLG2, MDH2, UNC13A, ADRM1, GPX4, KIAA1549L
